G6PC3
Homo sapiens, miEAA, miRTarBase mature

microRNAs (24):
- hsa-miR-6130
- hsa-miR-2861
- hsa-miR-4697-5p
- hsa-miR-6734-5p
- hsa-miR-4468
- hsa-miR-1226-5p
- hsa-miR-4510
- hsa-miR-122-5p
- hsa-miR-202-5p
- hsa-miR-6133
- hsa-miR-6848-5p
- hsa-miR-6890-5p
- hsa-miR-1237-5p
- hsa-miR-4488
- hsa-miR-6127
- hsa-miR-3126-5p
- hsa-miR-128-3p
- hsa-miR-6165
- hsa-miR-652-3p
- hsa-miR-3675-5p
- hsa-miR-6846-5p
- hsa-miR-6875-5p
- hsa-miR-6129
- hsa-miR-6834-5p
